Organism: Homo sapiens
Source: Harmonizome dataset GO Biological Process Annotations 2023
Set type: biological process
Association: gene-biological process associations from curated gene annotations
Measurement: association by literature curation

Genes (57):
ABCC1, ADRB2, AGER, APP, ARHGEF2, ATP1A3, CACNA1A, CACNA2D1, CACNB1, CASP4, CAV1, CD36, CDK5, CHMP5, CYP11A1, CYP11B1, CYP11B2, DDX11, EPHA4, FCGR2B, FPR2, FYN, GJA1, GPER1, GRIN1,
GRIN2A, GRM5, GSK3B, ICAM1, IGF1, IGF1R, ITGA4, LDOC1, LGMN, LRP1, MDM2, NGFR, NOD1, NOD2, NTRK1, PRNP, PSEN1, PTPN22, RIPK2, RPL17, SNX6, SRC, TIMELESS, TLR4, TLR6,
TP53, TREM2, TRIM41, VCAM1, VIM, XBP1, ZFP36L1

Set: cellular response to peptide
Any process that results in a change in state or activity of a cell (in terms of movement, secretion, enzyme production, gene expression, etc.) as a result of a peptide stimulus. (Gene Ontology, GO_1901653)
Link: http://amigo.geneontology.org/amigo/term/GO_1901653
